Organism: Danio rerio
Source: Gene Ontology annotations
Aspect: cellular component
Evidence codes: IBA biological aspect of ancestor; IEA electronic annotation; ISS sequence or structural similarity

Genes annotated directly (3):
- asic4a (acid sensing ion channel subunit family member 4a): located in, ISS
- si (sucrase-isomaltase): located in, IEA
- c5ar1 (complement C5a receptor 1): located in, ISS

Genes annotated directly: is active in, IBA (7):
- epb41l4b (erythrocyte membrane protein band 4.1 like 4B)
- patj (PATJ crumbs cell polarity complex component)
- msnb (moesin b)
- msna (moesin a)
- si:ch211-250n8.1 (si:ch211-250n8.1)
- svbp (small vasohibin binding protein)
- cdh2 (cadherin 2, type 1, N-cadherin (neuronal))

Further genes annotated to more specific terms (147):
abcb11a, abcb11b, abcc12, abcc4, abcg2a, abcg2c, abcg2d, abcg8, ace2, acy3.1, acy3.2, adgrg2a, akr1a1a, akr1a1b, amn, asah2, atp6v1ab, cdc50aa, cdc50ab, cfap126, cftr, chs1, chs3, chs4, cpo,
cse1l, cubn, cybrd1, dlg1a, dpep1, dstyk, duox, duoxa, ecrg4a, ecrg4b, emp2, fzd3a, fzd3b, gabrp, gabrz, gja1b, gna12b, gpr143, kcnk1b, lct, lrp2a, lrp2b, marveld1, marveld2a, marveld2b,
nherf1b, nherf2, oclna, oclnb, omc12, omc3, omc4, omc7, pals1a, pals1b, pard3ab, pard3ba, pard3bb, pdzk1, pkd2, plb1, pllp, plpp1a, podxl2, prom1a, rab18b, rapgef2a, rhcgb, ripor2, shroom1,
shroom2a, shroom4, si:ch1073-513e17.1, si:ch211-132f19.7, si:ch211-13f8.1, si:dkey-121a11.3, si:dkey-177p2.18, si:dkey-202g17.3, si:dkey-206f10.1, si:dkey-92j12.5, si:dkeyp-92c9.4, slc12a1, slc12a10.2, slc12a10.3, slc12a2, slc12a3, slc12a4, slc12a5b, slc12a7a, slc12a7b, slc12a8, slc12a9, slc15a1a, slc15a1b, slc15a2,
slc16a1b, slc16a2, slc19a1, slc20a2, slc23a1, slc23a2, slc26a1, slc29a4a, slc2a13b, slc2a1b, slc2a3a, slc30a6, slc31a1, slc34a1a, slc34a1b, slc34a2b, slc39a10, slc39a14, slc39a4, slc3a1, slc3a2a, slc44a4, slc46a1, slc47a2.1, slc4a10a,
slc4a10b, slc4a2a, slc4a7, slc4a8, slc5a10, slc5a12, slc5a3a, slc5a3b, slc5a6a, slc5a8l, slc60a2b, slc67a1, slc6a19a.2, slc7a9, tcirg1a, tmem235b, wu:fb13g09, zgc:153039, zgc:56622, zgc:91968, zmp:0000001267, zmynd10

GO term: apical part of cell
The region of a polarized cell that forms a tip or is distal to a base. For example, in a polarized epithelial cell, the apical region has an exposed surface and lies opposite to the basal lamina that separates the epithelium from other tissue.
Identifier: GO:0045177
Synonyms: apical region of cell
Parent terms: is a cellular anatomical structure
Child terms with annotated genes: brush border (8); apical plasma membrane (148)
